# PMC5167417-pone.0168699.s002.xlsx-RL XP1-Unnamed 0 XPA

Organism: Homo sapiens
Source: Enrichr library Rummagene transcription factors
Set type: gene sets mined from supplementary tables of open-access papers
Resource: https://rummagene.com/

Genes (19):
- RPS5 (ribosomal protein S5)
- RPS28 (ribosomal protein S28)
- RPS16 (ribosomal protein S16)
- RPS21 (ribosomal protein S21)
- RPS18 (ribosomal protein S18)
- RPS29 (ribosomal protein S29)
- RPS24 (ribosomal protein S24)
- RPS27 (ribosomal protein S27)
- RPS13 (ribosomal protein S13)
- RPS19 (ribosomal protein S19)
- RPS26 (ribosomal protein S26)
- RPS17 (ribosomal protein S17)
- RPS26P11 (ribosomal protein S26 pseudogene 11)
- RPS25 (ribosomal protein S25)
- RPS15 (ribosomal protein S15)
- RPS20 (ribosomal protein S20)
- RPS23 (ribosomal protein S23)
- FAU (FAU ubiquitin like and ribosomal protein S30 fusion)
- PSMD1 (proteasome 26S subunit, non-ATPase 1)

Study: PMC5167417
